Organism: Homo sapiens
Source: Enrichr library Jensen DISEASES
Set type: genes associated with a disease
Resource: http://diseases.jensenlab.org/

Genes (27):
- ABCD1 (ATP binding cassette subfamily D member 1)
- CIITA (class II major histocompatibility complex transactivator)
- CLEC16A (C-type lectin domain containing 16A)
- CRH (corticotropin releasing hormone)
- CTLA4 (cytotoxic T-lymphocyte associated protein 4)
- CYP11A1 (cytochrome P450 family 11 subfamily A member 1)
- CYP21A2 (cytochrome P450 family 21 subfamily A member 2)
- GPR174 (G protein-coupled receptor 174)
- HLA-DQA1 (major histocompatibility complex, class II, DQ alpha 1)
- HLA-DRB1 (major histocompatibility complex, class II, DR beta 1)
- INS (insulin)
- LRR1 (leucine rich repeat protein 1)
- MICA (MHC class I polypeptide-related sequence A)
- NLRP1 (NLR family pyrin domain containing 1)
- NLRP5 (NLR family pyrin domain containing 5)
- NR0B1 (nuclear receptor subfamily 0 group B member 1)
- NUDT10 (nudix hydrolase 10)
- POMC (proopiomelanocortin)
- PTPN22 (protein tyrosine phosphatase non-receptor type 22)
- REN (renin)
- SNORA49 (small nucleolar RNA, H/ACA box 49)
- SULT2A1 (sulfotransferase family 2A member 1)
- TG (thyroglobulin)
- TGM2 (transglutaminase 2)
- TNFRSF10A (TNF receptor superfamily member 10a)
- TNFRSF25 (TNF receptor superfamily member 25)
- TOR1A (torsin family 1 member A)

Gene list: Addison's disease
